# positive regulation of kinase activity (GO:0033674)

Organism: Caenorhabditis elegans
Source: WormEnrichr library Coexpression Predicted GO Biological Process 2018
Set type: genes predicted for the term from their co-expression with genes already linked to it

Genes (155):
aat-5, abt-2, abts-3, ace-1, ace-2, acy-1, acy-3, aex-3, apa-2, atgp-1, avr-15, B0198.3, bar-1, bug-1, camt-1, cca-1, ccch-1, cccp-1, ceh-18, cfi-1, che-12, che-3, ckr-2, clip-1, cpna-5,
cst-2, daf-3, daf-8, deb-1, dep-1, dgk-1, dlk-1, dyc-1, dys-1, egl-10, egl-15, egl-19, egl-44, egl-8, eps-8, exc-5, exc-7, F21D12.3, F43B10.1, F54D1.6, feh-1, frm-1, frm-3, fut-8, gap-1,
gbb-1, gcy-28, gid-2, gpa-17, gpcp-1, gtl-1, hda-4, hif-1, ikb-1, ist-1, jac-1, jnk-1, jph-1, kcc-2, kin-2, kin-29, kin-36, lat-2, let-756, lfe-2, lgc-39, lin-14, lin-18, lin-2, lin-59,
lrk-1, mca-2, mef-2, mgl-2, mlk-1, mrp-1, mrp-2, myo-1, ncr-1, nhl-1, nhr-3, nlg-1, olrn-1, pac-1, par-1, pat-12, pat-2, pde-1, pde-4, pdfr-1, pgp-10, plc-1, plx-2, pry-1, ptp-3,
qui-1, ras-1, rbc-1, rpm-1, saeg-1, sem-4, shn-1, slo-1, slo-2, sma-10, sma-9, snf-12, soc-2, sta-2, sulp-8, sup-37, syd-1, syg-1, tat-2, tax-6, tni-4, tom-1, tpa-1, tub-2, twk-8,
uig-1, unc-10, unc-103, unc-104, unc-13, unc-14, unc-16, unc-2, unc-36, unc-43, unc-44, unc-49, unc-53, unc-68, unc-70, unc-73, unc-79, unc-80, unc-82, unc-83, unc-89, unc-9, unc-96, vab-10, vhp-1,
Y42A5A.1, ZC190.4, zfh-2, zfp-1, zoo-1
